# PABPC1

Organism: Homo sapiens
Source: miEAA, NPInter precursor

microRNAs (4):
hsa-mir-6807, hsa-mir-320a, hsa-mir-107, hsa-mir-448
